Gene list: olfactory learning (GO:0008355)
Species: Caenorhabditis elegans
Database: WormEnrichr library GO Biological Process AutoRIF
Set type: genes linked to the term through PubMed papers that mention both

Genes (45):
npr-18, osm-9, gap-3, odr-1, dbl-1, let-60, mod-1, gon-2, nlp-9, arr-1, egl-4, sma-6, daf-37, add-1, gap-2, nlp-1, glr-1, daf-8, sra-11, F46C5.9, ins-6, tax-2, tph-1, gap-1, age-1,
tir-1, eol-1, egl-30, gcy-28, odr-3, unc-43, nsy-1, daf-18, nmr-1, daf-16, ser-7, daf-38, daf-2, casy-1, daf-11, odr-10, tax-4, osm-10, ins-7, ocr-2
